Organism: Homo sapiens
Source: miEAA, NPInter precursor

microRNAs (2):
- hsa-mir-181c
- hsa-mir-181d

microRNA set: PNPLA8
